Organism: Rattus norvegicus
Source: Rat Genome Database disease ontology annotations
Evidence codes: ISO sequence orthology

Genes annotated directly (1):
- Hnrnpa1 (heterogeneous nuclear ribonucleoprotein A1): ISO from CTD; ISO from OMIM

Disease: distal myopathy 3
A distal myopathy that is characterized by adult onset of slowly progressive distal muscular weakness and atrophy affecting the upper and lower limbs, leading to difficulties using the hands and walking difficulties and that has significant linkage to 2 distinct regions on chromosomes 8p22-q11 and 12q13-q22 and that has material basis in heterozygous mutation in the HNRNPA1 gene on chromosome 12q13.
Identifier: DOID:0111189
Synonyms: distal muscular dystrophy 3; distal myopathy type 3; FINNISH UPPER LIMB-ONSET DISTAL MYOPATHY; MPD3
Parent terms: is a autosomal dominant disease; is a distal myopathy
